Relations of Homo sapiens SRP68 in curated interaction databases, through Pathway Commons

SRP68 interacts with ABCE1 (BioGRID) [PMID 35271311]; ABI1 (IntAct/BioGRID) [PMID 23414517]; ALDH1B1 (BioGRID) [PMID 26344197]; ANLN (BioGRID) [PMID 31586073]; ANOS1 (BioGRID) [PMID 33961781]; ARL10 (BioGRID) [PMID 35844135]; ARL8A (BioGRID) [PMID 35844135]; ASCC2 (BioGRID) [PMID 35271311]; ASCC3 (BioGRID) [PMID 35271311]; ATAD3B (BioGRID) [PMID 26344197]; ATXN2 (BioGRID) [PMID 35271311]; AURKAIP1 (IntAct/BioGRID) [PMID 29568061]; AXDND1 (IntAct/BioGRID) [PMID 28514442, 33961781]; BAP1 (BioGRID) [PMID 35446349]; BIRC3 (BioGRID) [PMID 30948266]; BMS1 (BioGRID) [PMID 35271311]; BRCA1 (BioGRID) [PMID 26831064]; BRD4 (IntAct) [PMID 22761572]; BRIX1 (BioGRID) [PMID 35271311]; C11orf98 (BioGRID) [PMID 35271311]; C8orf33 (BioGRID) [PMID 33961781]; CAND1 (IntAct/BioGRID) [PMID 21145461]; CAPRIN1 (BioGRID) [PMID 35271311]; CAPZB (BioGRID) [PMID 35271311]; CCDC124 (BioGRID) [PMID 35271311].
SRP68 interacts with CCDC137 (BioGRID) [PMID 33961781]; CCDC47 (BioGRID) [PMID 35271311]; CCNF (BioGRID) [PMID 36114006]; CDC27 (IntAct/BioGRID) [PMID 28514442]; CDC5L (IntAct/BioGRID) [PMID 20467437]; CDK13 (BioGRID) [PMID 35271311]; CDK7 (BioGRID) [PMID 36042349]; CDK9 (BioGRID) [PMID 35271311]; CEBPZ (IntAct/BioGRID) [PMID 28514442, 33961781]; CFTR (IntAct) [PMID 35156780, 36012204]; CGAS (BioGRID) [PMID 30471916]; CHD3 (BioGRID) [PMID 28977666]; CHD4 (BioGRID) [PMID 28977666]; CHMP4C (BioGRID) [PMID 31586073]; CIT (BioGRID) [PMID 31586073]; CKMT2 (BioGRID) [PMID 35271311]; COPS5 (BioGRID) [PMID 31950832]; CTBP1 (IntAct) [PMID 31041561]; CTCF (BioGRID) [PMID 35271311]; CUL3 (IntAct/BioGRID) [PMID 21145461]; DARS1 (BioGRID) [PMID 35271311]; DCAF15 (BioGRID) [PMID 31452512]; DDRGK1 (BioGRID) [PMID 32807901]; DDX21 (BioGRID) [PMID 35271311]; DDX27 (BioGRID) [PMID 26344197].
SRP68 interacts with DDX31 (IntAct/BioGRID) [PMID 28514442]; DDX3X (BioGRID) [PMID 34445801]; DDX54 (BioGRID) [PMID 35271311]; DDX6 (BioGRID) [PMID 35271311]; DHX30 (BioGRID) [PMID 35271311]; DHX57 (BioGRID) [PMID 35271311]; DHX9 (BioGRID) [PMID 35271311]; DIMT1 (BioGRID) [PMID 35271311]; DISC1 (IntAct/BioGRID) [PMID 29961565]; DLST (IntAct/BioGRID) [PMID 29128334]; DOT1L (BioGRID) [PMID 35850772]; EBNA1BP2 (IntAct/BioGRID) [PMID 28514442, 33961781, 35271311]; ECT2 (BioGRID) [PMID 31586073]; EFTUD2 (BioGRID) [PMID 28515276]; EIF2S1 (BioGRID) [PMID 35271311]; EIF2S2 (BioGRID) [PMID 35271311]; EIF2S3 (BioGRID) [PMID 35271311]; EIF3A (BioGRID) [PMID 35271311]; EIF3B (BioGRID) [PMID 35271311]; EIF3C (BioGRID) [PMID 35271311]; EIF3D (BioGRID) [PMID 35271311]; EIF3E (BioGRID) [PMID 35271311]; EIF3G (BioGRID) [PMID 35271311]; EIF3H (BioGRID) [PMID 32269044, 35271311]; EIF3I (BioGRID) [PMID 35271311].
SRP68 interacts with EIF3J (BioGRID) [PMID 35271311]; EIF3K (BioGRID) [PMID 35271311]; EIF3L (BioGRID) [PMID 35271311]; EIF3M (BioGRID) [PMID 35271311]; EIF4A1 (BioGRID) [PMID 35271311]; EIF4E (BioGRID) [PMID 35271311]; EIF4G1 (BioGRID) [PMID 35271311]; ELP4 (BioGRID) [PMID 22863883]; EP300 (BioGRID) [PMID 33742100]; EPB41L2 (IntAct/BioGRID) [PMID 28514442, 33961781]; ERI1 (BioGRID) [PMID 35271311]; ESR1 (IntAct/BioGRID) [PMID 31527615]; ESR2 (BioGRID) [PMID 29509190]; EXOSC3 (BioGRID) [PMID 35271311]; EXOSC9 (BioGRID) [PMID 35271311]; EZR (IntAct/BioGRID) [PMID 29568061]; FAU (BioGRID) [PMID 35271311]; FGFBP1 (BioGRID) [PMID 33961781]; FLII (BioGRID) [PMID 33961781]; FTSJ3 (BioGRID) [PMID 26344197, 35271311]; FXR2 (BioGRID) [PMID 35271311]; FZR1 (IntAct/BioGRID) [PMID 28514442, 33306668, 33961781]; G3BP2 (BioGRID) [PMID 35271311]; GAK (BioGRID) [PMID 35271311]; GBA2 (IntAct/BioGRID) [PMID 26496610].
SRP68 interacts with GBF1 (BioGRID) [PMID 31519766]; GIMAP8 (IntAct/BioGRID) [PMID 28514442, 33961781]; GLUD1 (BioGRID) [PMID 35271311]; GNL2 (BioGRID) [PMID 35271311]; GNL3 (BioGRID) [PMID 35271311]; GSPT1 (BioGRID) [PMID 35271311]; GTPBP4 (IntAct/BioGRID) [PMID 28514442, 35271311]; H1-1 (BioGRID) [PMID 33961781]; H1-10 (BioGRID) [PMID 35271311]; H1-2 (BioGRID) [PMID 33961781]; H1-4 (BioGRID) [PMID 33961781]; H2AC11 (BioGRID) [PMID 33961781]; H2AC13 (BioGRID) [PMID 33961781]; H2AC15 (BioGRID) [PMID 33961781]; H2AC16 (BioGRID) [PMID 33961781]; H2AC17 (BioGRID) [PMID 33961781]; H2BC3 (BioGRID) [PMID 27248496]; HAPSTR1 (BioGRID) [PMID 35776542]; HDAC6 (BioGRID) [PMID 35676659]; HDGF (BioGRID) [PMID 21907836]; HDLBP (BioGRID) [PMID 36244648]; HEXIM1 (BioGRID) [PMID 29845934]; HLA-B (IntAct) [PMID 17353931]; HMGB2 (BioGRID) [PMID 35271311]; HNF4A (BIND) [PMID 14988562].
SRP68 interacts with HSPA8 (BioGRID) [PMID 32687490]; IFI16 (BioGRID) [PMID 25693804, 31665637]; IGF2BP1 (BioGRID) [PMID 35271311]; IGF2BP3 (BioGRID) [PMID 35271311]; ILF2 (BioGRID) [PMID 35271311]; JUN (IntAct) [PMID 25609649]; KDM3B (BioGRID) [PMID 22863883]; KIF14 (BioGRID) [PMID 31586073]; KIF21A (BioGRID) [PMID 22863883]; KIF23 (BioGRID) [PMID 31586073]; KIF5B (BioGRID) [PMID 22939629]; KLF16 (IntAct/BioGRID) [PMID 35140242]; KRAS (BioGRID) [PMID 27684187]; KTN1 (BioGRID) [PMID 35271311]; LARP1 (BioGRID) [PMID 35271311]; LARP7 (IntAct/BioGRID) [PMID 18281698, 29845934, 35271311]; LAS1L (BioGRID) [PMID 35271311]; LIN28A (BioGRID) [PMID 33961781]; LIN28B (BioGRID) [PMID 33961781]; LMBR1L (BioGRID) [PMID 31073040]; LRRC59 (BioGRID) [PMID 32788342]; LRRK2 (IntAct) [PMID 31046837]; LSG1 (BioGRID) [PMID 35271311]; LYAR (BioGRID) [PMID 35271311]; MAGEB2 (BioGRID) [PMID 33961781].
SRP68 interacts with MAPRE1 (BioGRID) [PMID 35271311]; MAPT (IntAct) [PMID 35063084]; MAX (BIND) [PMID 12808131]; MCM2 (BioGRID) [PMID 25963833]; MDC1 (BioGRID) [PMID 33961781]; MED4 (IntAct/BioGRID) [PMID 25281560]; MEN1 (BioGRID) [PMID 35850772]; MEPCE (BioGRID) [PMID 17643375, 29845934, 35271311]; METAP2 (BioGRID) [PMID 35271311]; METTL14 (BioGRID) [PMID 36597993]; METTL18 (BioGRID) [PMID 23349634]; MOB3C (BioGRID) [PMID 37536630]; MTDH (IntAct/BioGRID) [PMID 34591612, 35271311]; MYBBP1A (IntAct/BioGRID) [PMID 28514442, 33961781]; MYC (BIND/BioGRID) [PMID 12808131, 29467282]; MYCN (BioGRID) [PMID 35013218]; NAA40 (BioGRID) [PMID 33916271]; NCL (BioGRID) [PMID 35271311]; NCS1 (BioGRID) [PMID 22863883]; NEIL1 (BioGRID) [PMID 33961781]; NHSL3 (BioGRID) [PMID 35271311]; NIFK (IntAct/BioGRID) [PMID 26186194, 28514442]; NKRF (BioGRID) [PMID 35271311]; NOP16 (BioGRID) [PMID 35271311]; NOP2 (IntAct/BioGRID) [PMID 28514442, 33961781, 35271311].
SRP68 interacts with NOP56 (IntAct/BioGRID) [PMID 26496610]; NPM1 (BioGRID) [PMID 35271311]; NR2C2 (BioGRID) [PMID 30463901]; NR3C1 (BioGRID) [PMID 31182584]; NTRK1 (BioGRID) [PMID 25921289]; NUFIP2 (BioGRID) [PMID 35271311]; OGT (BioGRID) [PMID 32994395]; PA2G4 (IntAct/BioGRID) [PMID 27173435]; PABPC1 (BioGRID) [PMID 35271311]; PABPC4 (BioGRID) [PMID 35271311]; PDCD11 (BioGRID) [PMID 33961781]; PDCD4 (BioGRID) [PMID 35271311]; PDHA1 (IntAct/BioGRID) [PMID 29128334]; PELP1 (BioGRID) [PMID 35271311]; PHLPP1 (BioGRID) [PMID 33397691]; PINK1 (BioGRID) [PMID 31300519]; PLEKHA4 (BioGRID) [PMID 31091453]; PNO1 (BioGRID) [PMID 35271311]; POP1 (BioGRID) [PMID 35271311]; PPAN (BioGRID) [PMID 35271311]; PRKN (BioGRID) [PMID 35256949, 35509820]; PRKRA (BioGRID) [PMID 33961781, 35271311]; PRRC2A (BioGRID) [PMID 35271311]; PRRC2C (BioGRID) [PMID 35271311]; PSPC1 (BioGRID) [PMID 35271311].
SRP68 interacts with PUM3 (IntAct/BioGRID) [PMID 28514442, 33961781, 35271311]; PURG (BioGRID) [PMID 33961781]; RACK1 (BioGRID) [PMID 35271311]; RAF1 (BioGRID) [PMID 36244648]; RARA (BioGRID) [PMID 35271311]; RBFOX2 (BioGRID) [PMID 34133714]; RBM28 (IntAct/BioGRID) [PMID 28514442, 33961781, 35271311]; RBM34 (IntAct/BioGRID) [PMID 28514442, 33961781, 35271311]; RBM42 (BioGRID) [PMID 35271311]; RBM47 (BioGRID) [PMID 33961781]; RBM8A (BioGRID) [PMID 35271311]; RC3H1 (BioGRID) [PMID 30209976]; RECQL4 (BioGRID) [PMID 29229926]; RFC4 (BioGRID) [PMID 35271311]; RFC5 (BioGRID) [PMID 35271311]; RNF113A (BioGRID) [PMID 35819319]; RNF123 (BioGRID) [PMID 29676528]; RNF151 (BioGRID) [PMID 33961781]; RNF185 (BioGRID) [PMID 17558393]; RNF2 (BioGRID) [PMID 24457600]; RPL10 (BioGRID) [PMID 35271311]; RPL10A (BioGRID) [PMID 35271311]; RPL11 (BioGRID) [PMID 33961781, 35271311]; RPL12 (BioGRID) [PMID 35271311]; RPL13 (BioGRID) [PMID 33961781, 35271311].
SRP68 interacts with RPL13A (BioGRID) [PMID 33961781, 35271311]; RPL14 (BioGRID) [PMID 33961781, 35271311]; RPL15 (BioGRID) [PMID 35271311]; RPL17 (BioGRID) [PMID 33961781, 35271311]; RPL18 (BioGRID) [PMID 35271311]; RPL18A (IntAct/BioGRID) [PMID 28514442, 33961781]; RPL19 (BioGRID) [PMID 35271311]; RPL21 (BioGRID) [PMID 35271311]; RPL22 (BioGRID) [PMID 35271311]; RPL22L1 (BioGRID) [PMID 35271311]; RPL23A (BioGRID) [PMID 35271311]; RPL24 (BioGRID) [PMID 35271311]; RPL26L1 (IntAct/BioGRID) [PMID 28514442, 33961781, 35271311]; RPL27 (BioGRID) [PMID 35271311]; RPL27A (BioGRID) [PMID 35271311]; RPL28 (BioGRID) [PMID 33961781, 35271311]; RPL3 (IntAct/BioGRID) [PMID 28514442, 33961781, 35271311]; RPL30 (BioGRID) [PMID 35271311]; RPL31 (BioGRID) [PMID 26344197, 35271311]; RPL32 (BioGRID) [PMID 35271311]; RPL34 (BioGRID) [PMID 35271311]; RPL35 (BioGRID) [PMID 35271311]; RPL35A (BioGRID) [PMID 33961781, 35271311]; RPL36 (BioGRID) [PMID 33961781, 35271311]; RPL36AL (BioGRID) [PMID 35271311].
SRP68 interacts with RPL37A (BioGRID) [PMID 35271311]; RPL38 (BioGRID) [PMID 35271311]; RPL39 (BioGRID) [PMID 35271311]; RPL4 (BioGRID) [PMID 33961781, 35271311]; RPL5 (BioGRID) [PMID 35271311]; RPL6 (BioGRID) [PMID 35271311]; RPL7 (BioGRID) [PMID 35271311]; RPL7A (BioGRID) [PMID 33961781, 35271311]; RPL8 (BioGRID) [PMID 33961781, 35271311]; RPL9 (BioGRID) [PMID 35271311]; RPL9P7 (BioGRID) [PMID 35271311]; RPL9P8 (BioGRID) [PMID 35271311]; RPLP0 (BioGRID) [PMID 33961781, 35271311]; RPLP1 (BioGRID) [PMID 35271311]; RPLP2 (BioGRID) [PMID 35271311]; RPN1 (BioGRID) [PMID 35271311]; RPN2 (BioGRID) [PMID 36168628]; RPS10 (BioGRID) [PMID 35271311]; RPS11 (BioGRID) [PMID 35271311]; RPS12 (BioGRID) [PMID 35271311]; RPS13 (BioGRID) [PMID 33961781, 35271311]; RPS14 (BioGRID) [PMID 35271311]; RPS15 (BioGRID) [PMID 35271311]; RPS15A (BioGRID) [PMID 35271311]; RPS16 (BioGRID) [PMID 35271311].
SRP68 interacts with RPS17 (BioGRID) [PMID 35271311]; RPS18 (BioGRID) [PMID 35271311]; RPS19 (BioGRID) [PMID 35271311]; RPS2 (BioGRID) [PMID 35271311]; RPS20 (BioGRID) [PMID 35271311]; RPS21 (BioGRID) [PMID 35271311]; RPS23 (BioGRID) [PMID 35271311]; RPS24 (BioGRID) [PMID 35271311]; RPS25 (BioGRID) [PMID 35271311]; RPS26 (BioGRID) [PMID 35271311]; RPS27 (BioGRID) [PMID 35271311]; RPS27L (BioGRID) [PMID 35271311]; RPS28 (BioGRID) [PMID 35271311]; RPS29 (BioGRID) [PMID 35271311]; RPS3 (BioGRID) [PMID 35271311]; RPS3A (BioGRID) [PMID 35271311]; RPS4X (BioGRID) [PMID 35271311]; RPS6 (IntAct/BioGRID) [PMID 29568061, 35271311]; RPS7 (BioGRID) [PMID 35271311]; RPS8 (BioGRID) [PMID 35271311]; RPSA (BioGRID) [PMID 35271311]; RRBP1 (BioGRID) [PMID 35271311]; RRP1B (BioGRID) [PMID 35271311]; RRP8 (BioGRID) [PMID 35271311]; RSBN1 (BioGRID) [PMID 35271311].
SRP68 interacts with RUNX1 (BioGRID) [PMID 28533407]; RYBP (IntAct) [PMID 34316702]; SDAD1 (BioGRID) [PMID 35271311]; SEC61B (BioGRID) [PMID 35271311]; SEC61G (BioGRID) [PMID 35271311]; SERBP1 (BioGRID) [PMID 35271311]; SF3A3 (IntAct/BioGRID) [PMID 27173435]; SIRT7 (BioGRID) [PMID 22586326]; SMN1 (BioGRID) [PMID 23221635]; SMN2 (BioGRID) [PMID 23221635]; SND1 (IntAct/BioGRID) [PMID 27173435, 35271311]; SNW1 (IntAct/BioGRID) [PMID 20467437]; SOX2 (IntAct/BioGRID) [PMID 23667531]; SRP14 (IntAct/BioGRID) [PMID 26344197, 28514442, 33961781, 35271311, 35831314]; SRP19 (IntAct/DIP/BioGRID) [PMID 24700861, 28514442, 33961781, 35271311, 35831314]; SRP54 (IntAct/BioGRID) [PMID 23221635, 28514442, 33961781, 35271311]; SRP72 (IntAct/BioGRID/HPRD) [PMID 8388879, 16672232, 22939629, 26344197, 28514442, 33961781 and 2 more]; SRP9 (IntAct/BioGRID) [PMID 23221635, 28514442, 33961781, 35271311]; SRPK1 (BioGRID) [PMID 35271311]; SRPK3 (IntAct/BioGRID) [PMID 32707033]; SRPRA (BioGRID) [PMID 35271311]; SRPRB (BioGRID) [PMID 35271311]; SRSF1 (BioGRID) [PMID 33961781]; SSB (BioGRID) [PMID 35271311]; SSR3 (BioGRID) [PMID 35271311].
SRP68 interacts with SSR4 (BioGRID) [PMID 35271311]; STAU1 (BioGRID) [PMID 23125841, 30948266, 35271311, 36232890]; STAU2 (BioGRID) [PMID 35271311]; STIP1 (BioGRID) [PMID 33239621]; SUMO2 (BioGRID) [PMID 32786267]; SURF6 (BioGRID) [PMID 35271311]; TAF1 (BIND) [PMID 12808131]; TAX1BP1 (BioGRID) [PMID 33545068]; TES (BioGRID) [PMID 28378594]; TIPARP (BioGRID) [PMID 35439318]; TOP2A (BioGRID) [PMID 35271311]; TPT1 (BioGRID) [PMID 35271311]; TRAP1 (IntAct/BioGRID) [PMID 27173435]; TRIM33 (BioGRID) [PMID 36261009]; TRIM67 (BioGRID) [PMID 36215168]; TRMT1L (BioGRID) [PMID 35271311]; UBE2N (IntAct/BioGRID) [PMID 27173435]; UBE2S (BioGRID) [PMID 27593939]; UBQLN2 (IntAct/BioGRID) [PMID 32296183]; USP10 (BioGRID) [PMID 35271311]; USP7 (IntAct/BioGRID) [PMID 19615732]; VIRMA (BioGRID) [PMID 29507755]; WDR18 (BioGRID) [PMID 35271311]; WDR5 (BioGRID) [PMID 33022573]; WEE2-AS1 (BioGRID) [PMID 36168628].
SRP68 interacts with WWP2 (BioGRID) [PMID 31048545]; XPO1 (BioGRID) [PMID 26673895]; ZBTB2 (BioGRID) [PMID 33301849]; ZBTB47 (BioGRID) [PMID 33961781]; ZC3H15 (BioGRID) [PMID 35271311]; ZC3H18 (BioGRID) [PMID 29298432]; ZNF622 (BioGRID) [PMID 35271311]; ZNF668 (BioGRID) [PMID 33961781]; ZNF746 (BioGRID) [PMID 25315684]; ZRANB1 (BioGRID) [PMID 33853758, 35944360].
SRP68 is in a complex with SRP14 (IntAct) [PMID 14681455, 34208095]; SRP19 (IntAct) [PMID 14681455, 34208095]; SRP54 (IntAct) [PMID 14681455, 34208095]; SRP72 (IntAct) [PMID 14681455, 34208095]; SRP9 (IntAct) [PMID 14681455, 34208095].